Organism: Homo sapiens
Source: Gene Ontology annotations
Aspect: molecular function
Evidence codes: IDA direct assay

Genes annotated directly (1):
- PADI4: enables, IDA PMID:15339660; IDA PMID:15345777

GO term: histone H3R2 arginine deiminase activity
Catalysis of the reaction: H2O + histone H3 L-arginyl (position 2)= histone H3 L-citrullyl (position 2) + NH4+, resulting in histone H3 citrullination at position 2.
Identifier: GO:0140795
Synonyms: H3-R2 citrullination; histone H3-R2 arginine deiminase activity; histone-arginine deiminase activity (H3-R2 specific)
Parent terms: is a histone H3 arginine deiminase activity
